# regulation of monocyte differentiation

Organism: Homo sapiens
Source: Harmonizome dataset GO Biological Process Annotations 2023
Set type: biological process
Association: gene-biological process associations from curated gene annotations
Measurement: association by literature curation

Any process that modulates the frequency, rate or extent of monocyte differentiation. (Gene Ontology, GO_0045655)

Genes (16):
- CSF1 (colony stimulating factor 1)
- CD4 (CD4 molecule)
- DCSTAMP (dendrocyte expressed seven transmembrane protein)
- IRF7 (interferon regulatory factor 7)
- HOXA7 (homeobox A7)
- CTNNBIP1 (catenin beta interacting protein 1)
- IL34 (interleukin 34)
- CD74 (CD74 molecule)
- CDK6 (cyclin dependent kinase 6)
- APCS (amyloid P component, serum)
- MYC (MYC proto-oncogene, bHLH transcription factor)
- FES (FES proto-oncogene, tyrosine kinase)
- HLA-DRB1 (major histocompatibility complex, class II, DR beta 1)
- FOXP1 (forkhead box P1)
- ACIN1 (apoptotic chromatin condensation inducer 1)
- ZFP36L1 (ZFP36 like 1 zinc finger CCCH-type)

Link: http://amigo.geneontology.org/amigo/term/GO_0045655
